Pathway: cell-extracellular matrix signaling pathway
Species: Homo sapiens
Database: Rat Genome Database Pathway Ontology annotations
Description: Cell-extracellular matrix signaling pathway conveys information between cells and components of the extracellular matrix using cell adhesion molecules.
Identifier: PW:0000646
Parent terms: is a cell adhesion signaling pathway
Child terms with annotated genes: syndecan signaling pathway (107)
Evidence codes: IEA electronic annotation

Genes annotated directly: IEA from KEGG (85):
- AGRN (agrin)
- CD36 (CD36 molecule (CD36 blood group))
- CD44 (CD44 molecule (IN blood group))
- CD47 (CD47 molecule)
- CHAD (chondroadherin)
- COL11A1 (collagen type XI alpha 1 chain)
- COL11A2 (collagen type XI alpha 2 chain)
- COL1A1 (collagen type I alpha 1 chain)
- COL1A2 (collagen type I alpha 2 chain)
- COL2A1 (collagen type II alpha 1 chain)
- COL3A1 (collagen type III alpha 1 chain)
- COL4A1 (collagen type IV alpha 1 chain)
- COL4A2 (collagen type IV alpha 2 chain)
- COL4A4 (collagen type IV alpha 4 chain)
- COL4A5 (collagen type IV alpha 5 chain)
- COL4A6 (collagen type IV alpha 6 chain)
- COL5A1 (collagen type V alpha 1 chain)
- COL5A2 (collagen type V alpha 2 chain)
- COL5A3 (collagen type V alpha 3 chain)
- COL6A1 (collagen type VI alpha 1 chain)
- COL6A2 (collagen type VI alpha 2 chain)
- COL6A3 (collagen type VI alpha 3 chain)
- COL6A6 (collagen type VI alpha 6 chain)
- COMP (cartilage oligomeric matrix protein)
- DAG1 (dystroglycan 1)
- FN1 (fibronectin 1)
- GP1BA (glycoprotein Ib platelet subunit alpha)
- GP1BB (glycoprotein Ib platelet subunit beta)
- GP5 (glycoprotein V platelet)
- GP6 (glycoprotein VI platelet)
- GP9 (glycoprotein IX platelet)
- HMMR (hyaluronan mediated motility receptor)
- HSPG2 (heparan sulfate proteoglycan 2)
- IBSP (integrin binding sialoprotein)
- ITGA1 (integrin subunit alpha 1)
- ITGA10 (integrin subunit alpha 10)
- ITGA11 (integrin subunit alpha 11)
- ITGA2 (integrin subunit alpha 2)
- ITGA2B (integrin subunit alpha 2b)
- ITGA3 (integrin subunit alpha 3)
- ITGA4 (integrin subunit alpha 4)
- ITGA5 (integrin subunit alpha 5)
- ITGA6 (integrin subunit alpha 6)
- ITGA7 (integrin subunit alpha 7)
- ITGA8 (integrin subunit alpha 8)
- ITGA9 (integrin subunit alpha 9)
- ITGAV (integrin subunit alpha V)
- ITGB1 (integrin subunit beta 1)
- ITGB3 (integrin subunit beta 3)
- ITGB4 (integrin subunit beta 4)
- ITGB5 (integrin subunit beta 5)
- ITGB6 (integrin subunit beta 6)
- ITGB7 (integrin subunit beta 7)
- ITGB8 (integrin subunit beta 8)
- LAMA1 (laminin subunit alpha 1)
- LAMA2 (laminin subunit alpha 2)
- LAMA3 (laminin subunit alpha 3)
- LAMA4 (laminin subunit alpha 4)
- LAMA5 (laminin subunit alpha 5)
- LAMB1 (laminin subunit beta 1)
- LAMB2 (laminin subunit beta 2)
- LAMB3 (laminin subunit beta 3)
- LAMB4 (laminin subunit beta 4)
- LAMC1 (laminin subunit gamma 1)
- LAMC2 (laminin subunit gamma 2)
- LAMC3 (laminin subunit gamma 3)
- RELN (reelin)
- SDC1 (syndecan 1)
- SDC2 (syndecan 2)
- SDC3 (syndecan 3)
- SDC4 (syndecan 4)
- SPP1 (secreted phosphoprotein 1)
- SV2A (synaptic vesicle glycoprotein 2A)
- SV2B (synaptic vesicle glycoprotein 2B)
- SV2C (synaptic vesicle glycoprotein 2C)
- THBS1 (thrombospondin 1)
- THBS2 (thrombospondin 2)
- THBS3 (thrombospondin 3)
- THBS4 (thrombospondin 4)
- TNC (tenascin C)
- TNN (tenascin N)
- TNR (tenascin R)
- TNXB (tenascin XB)
- VTN (vitronectin)
- VWF (von Willebrand factor)

Further genes annotated to more specific terms (79):
- ACTN1 (actinin alpha 1)
- ADAM12 (ADAM metallopeptidase domain 12)
- AGRP (agouti related neuropeptide)
- APH1A (aph-1A gamma-secretase subunit)
- APH1B (aph-1B gamma-secretase subunit)
- BAX (BCL2 associated X, apoptosis regulator)
- BSG (basigin (Ok blood group))
- CASK (calcium/calmodulin dependent serine protein kinase)
- CASP3 (caspase 3)
- CAV2 (caveolin 2)
- CCL5 (C-C motif chemokine ligand 5)
- COL10A1 (collagen type X alpha 1 chain)
- COL12A1 (collagen type XII alpha 1 chain)
- COL13A1 (collagen type XIII alpha 1 chain)
- COL14A1 (collagen type XIV alpha 1 chain)
- COL15A1 (collagen type XV alpha 1 chain)
- COL16A1 (collagen type XVI alpha 1 chain)
- COL17A1 (collagen type XVII alpha 1 chain)
- COL4A3 (collagen type IV alpha 3 chain)
- COL7A1 (collagen type VII alpha 1 chain)
- COL8A1 (collagen type VIII alpha 1 chain)
- COL8A2 (collagen type VIII alpha 2 chain)
- COL9A1 (collagen type IX alpha 1 chain)
- COL9A2 (collagen type IX alpha 2 chain)
- COL9A3 (collagen type IX alpha 3 chain)
- CSF2 (colony stimulating factor 2)
- CTTN (cortactin)
- CXCL12 (C-X-C motif chemokine ligand 12)
- CXCL8 (C-X-C motif chemokine ligand 8)
- CXCR4 (C-X-C motif chemokine receptor 4)
- DNM2 (dynamin 2)
- EGFR (epidermal growth factor receptor)
- EPB41 (erythrocyte membrane protein band 4.1)
- EPHB2 (EPH receptor B2)
- EZR (ezrin)
- F2 (coagulation factor II, thrombin)
- FGF2 (fibroblast growth factor 2)
- FGF6 (fibroblast growth factor 6)
- FGFR1 (fibroblast growth factor receptor 1)
- FYN (FYN proto-oncogene, Src family tyrosine kinase)
- FZD7 (frizzled class receptor 7)
- GIPC1 (GIPC PDZ domain containing family member 1)
- HGF (hepatocyte growth factor)
- HPSE (heparanase)
- HRAS (HRas proto-oncogene, GTPase)
- KNG1 (kininogen 1)
- MAPK1 (mitogen-activated protein kinase 1)
- MAPK3 (mitogen-activated protein kinase 3)
- MAPK8 (mitogen-activated protein kinase 8)
- MC4R (melanocortin 4 receptor)
- MDK (midkine)
- MET (MET proto-oncogene, receptor tyrosine kinase)
- MMP1 (matrix metallopeptidase 1)
- MMP2 (matrix metallopeptidase 2)
- MMP7 (matrix metallopeptidase 7)
- MMP9 (matrix metallopeptidase 9)
- NCAN (neurocan)
- NCSTN (nicastrin)
- NF1 (neurofibromin 1)
- NUDT16L1 (nudix hydrolase 16 like 1)
- PLG (plasminogen)
- POMC (proopiomelanocortin)
- PPIB (peptidylprolyl isomerase B)
- PRKACA (protein kinase cAMP-activated catalytic subunit alpha)
- PRKCA (protein kinase C alpha)
- PRKCD (protein kinase C delta)
- PSEN1 (presenilin 1)
- PSENEN (presenilin enhancer, gamma-secretase subunit)
- PTN (pleiotrophin)
- RAC1 (Rac family small GTPase 1)
- RACK1 (receptor for activated C kinase 1)
- RASA1 (RAS p21 protein activator 1)
- RHOA (ras homolog family member A)
- SDCBP (syndecan binding protein)
- SRC (SRC proto-oncogene, non-receptor tyrosine kinase)
- TFPI (tissue factor pathway inhibitor)
- TGFB1 (transforming growth factor beta 1)
- TNFRSF13B (TNF receptor superfamily member 13B)
- TRAPPC4 (trafficking protein particle complex subunit 4)
